Organism: Arabidopsis thaliana
Source: Gene Ontology annotations
Aspect: biological process
Evidence codes: IDA direct assay; IEA electronic annotation; ISS sequence or structural similarity

Genes annotated directly (3):
- DPMS1 (Nucleotide-diphospho-sugar transferases superfamily protein): involved in, ISS
- DPMS2 (dolichol phosphate-mannose biosynthesis regulatory protein-like protein): involved in, IEA
- DPMS3 (dolichol-phosphate mannosyltransferase-like protein): acts upstream of or within, IDA PMID:21558543

GO term: dolichol phosphate mannose biosynthetic process
The chemical reactions and pathways resulting in the formation of dolichol phosphate mannose.
Identifier: GO:0180047
Synonyms: Dol-P-Man biosynthesis; dolichol phosphate mannose biosynthesis; dolichol-P-mannose biosynthesis
Parent terms: is a phospholipid biosynthetic process; is a glycolipid biosynthetic process; is a terpenoid biosynthetic process
